Gene list: cardiac
Species: Homo sapiens
Database: Harmonizome dataset GeneRIF Biological Term Annotations
Set type: biological term
Association: gene-biological term associations from literature-supported statements describing functions of genes
Measurement: association by literature curation

Genes (760):
A2M ABCB1 ABCC5 ABCC6 ABCC8 ABCC9 ABCG2 ACE ACE2 ACKR2 ACTA1 ACTC1 ACVR2B ADAMTS13 ADAMTSL3 ADCY6 ADIPOQ ADM ADORA1 ADORA2B ADRA2B ADRB1 ADRB2 ADRB3 AGER
AGT AGTR1 AGTR2 AGXT2 AHNAK AHSG AIF1 AKAP5 AKR1B1 AKT1 AKT3 ALB ALDH2 AMBP AMPD1 ANGPT1 ANGPT2 ANK2 ANKRD1 ANO1 ANXA2 ANXA5 APLN APOA1 APOE
ARID2 ARRB1 ATF3 ATP10D ATP1A1 ATP1A2 ATP1A3 ATP2A2 ATP7B ATRX AVP AZGP1 B2M BAX BCL2 BCL2L1 BDKRB1 BDKRB2 BGN BIN1 BIRC5 BMP4 BMPR1A BMPR2 C3
C3AR1 C4B C5AR1 CACNA1C CACNA1D CACNA1H CACNA2D1 CACNA2D2 CACNB1 CACNB2 CALB2 CALCA CALCRL CALM1 CALM2 CAMK2B CAMK2D CAPN3 CASQ2 CAT CAV1 CAV3 CAVIN1 CAVIN4 CBL
CBR3 CCL11 CCL2 CCL3 CCL5 CCN2 CCN4 CCND1 CD14 CD163 CD27 CD274 CD34 CD4 CD40LG CD44 CD55 CD70 CDH1 CDH2 CDK9 CDKN1A CDV3 CEBPB CETP
CFB CFL2 CFLAR CFP CGB3 CHD7 CHGA CHRM2 CHST3 CITED2 CKM CLIC2 CMA1 CMYA5 CNN1 COL1A2 COL3A1 COMT COPS5 CORIN CPS1 CR1 CREG1 CRELD1 CREM
CRLS1 CRP CRYAB CS CSF1 CSF3 CSNK2A1 CSRP3 CST3 CTF1 CTH CTNNA3 CTNNB1 CTSK CTSL CXADR CXCL10 CXCL12 CXCL8 CXCR4 CYBB CYP11B2 CYP2C19 CYP2C9 CYP2D6
CYP2J2 CYP4F2 DAG1 DCN DCTN1 DES DIO2 DLG1 DLL1 DMBT1 DMD DNM1L DPP4 DPP6 DSC2 DSG2 DSP DTNA EDN1 EFNA1 EFNA2 EGFR EGR1 EHD1 EHD2
EHD3 EHD4 EIF4E ELANE EMD ENAH ENG ENHO ENO2 EPHA2 EPO EPOR ERBB2 ERRFI1 ESR1 ESRRG ETS2 EVC EYA4 EZH2 F2 F2R F3 F5 F7
F8 FABP1 FABP3 FABP4 FAS FBXO25 FBXO32 FCGR1A FCN2 FDPS FGF12 FGF2 FGF23 FGF4 FHL1 FKBP1A FKBP1B FKBP4 FKRP FLNA FLT1 FLT3 FOSB FOXH1 FOXO3
FOXP3 FTH1 FXN FXYD1 G6PC3 GAB1 GATA3 GATA4 GCG GCH1 GCOM1 GDF1 GDF15 GDF7 GGCX GGT1 GH1 GHR GHRL GJA1 GJA5 GJC1 GJD3 GLA GNA11
GNA12 GNAI1 GNAS GPC5 GPD1L GREM2 GRK2 GSK3B GSN GSTM2 GSTP1 H19 HADHA HAMP HAND2 HAS3 HAVCR1 HCN4 HDAC2 HDAC3 HDAC4 HEY2 HFE HGF HIC2
HIF1A HLA-B HLA-DQB1 HLA-DRB1 HLA-G HMGB1 HMOX1 HOPX HOXA1 HRC HSPA12B HSPA1A HSPB7 HSPB8 HSPD1 HTR2A HTR2B HTR4 HTT ICAM1 IFNG IFNGR1 IFNGR2 IFT81 IGF1
IGF1R IGFBP1 IGFBP3 IGFBP7 IL10 IL11 IL15RA IL16 IL17A IL18 IL1A IL1B IL1R2 IL1RN IL2RA IL33 IL33R IL37 IL4 IL6 IL6R IL6ST ILK INHBA INPP5F
INSR IRF2BP2 ISL1 ITGA2B ITGAM ITGB1BP2 ITGB3 ITLN1 ITPR2 JAK2 JPH2 JUNB JUND KCNA5 KCND2 KCND3 KCNE1 KCNE2 KCNE3 KCNH1 KCNH2 KCNIP2 KCNJ11 KCNJ2 KCNJ6
KCNJ8 KCNK1 KCNK17 KCNMA1 KCNN2 KCNN4 KCNQ1 KDR KIF5B KIT KLF15 KLF4 KLK1 KRT20 KRT7 LAMA2 LARGE1 LATS2 LBP LCN2 LEP LGALS1 LGALS3 LIF LINC-PINT
LIPC LMNA LOX LPP LRRK2 LUM MAP2K4 MAP3K20 MAP3K7 MAPK1 MAPK12 MAPK14 MAPK3 MAPK7 MAPK8 MB MBL2 MBNL1 MBNL2 MBNL3 MCM2 MCTP2 MEF2C MESP1 MET
MFN2 MIF MIR1-1 MIR1-2 MIR126 MIR130A MIR155 MIR16-1 MIR181C MIR208B MIR21 MIR212 MIR214 MIR25 MIR29A MIR328 MIR34A MIR423 MIR499A MLC1 MLYCD MMP1 MMP13 MMP14 MMP2
MMP3 MMP9 MT-TL1 MT2A MTHFR MTOR MUC16 MYBPC1 MYBPC2 MYBPC3 MYD88 MYH6 MYH7 MYH8 MYL2 MYLK3 MYOCD MYOZ2 NCS1 NDUFB2 NEB NEBL NEDD4 NEFL NES
NEXN NFATC2 NFATC4 NFKB1 NGF NISCH NKX2-5 NLRP3 NOD1 NOG NOS1 NOS1AP NOS3 NOTCH1 NPFF NPHP4 NPHS2 NPPA NPPB NPPC NR3C1 NR3C2 NRAP NRG1 NT5E
NTM NTN1 NTRK2 NUPR1 OGG1 OGT OPCML OPRD1 OXTR P2RY12 P2RY2 P2RY6 PAK1 PAPPA PARP1 PDCD1 PDCD4 PDCD5 PDE1A PDE1C PDE3A PDE4A PDE4D PDGFRA PDGFRB
PDLIM5 PDPK1 PER2 PER3 PHOX2B PI3 PIAS1 PIK3CA PIK3CG PIM1 PITX2 PKD2 PKP2 PLA2G2A PLA2G4A PLA2G6 PLA2G7 PLAU PLCB2 PLK1 PLN PMM2 PNPLA2 PON2 POPDC1
POSTN POU5F1 PPARA PPARD PPARG PPARGC1A PPIA PPP1R15A PPP2R5C PPP3CA PPP3CB PPP5C PRDX3 PRDX4 PRKAA1 PRKACA PRKAG1 PRKAG2 PRKAR1A PRKCA PRKCD PRKD1 PRKG1 PRMT5 PROC
PTGS2 PTK2 PTPN11 PTPN3 PTPRC PTX3 PVALB RAC1 RAPGEF3 RASSF1 RBM20 RCAN1 RCAN3 RELA REN REST RET RETN RGS3 RGS4 RGS5 RLN1 RNASE3 RNLS RO60
ROCK1 ROCK2 RRAD RUNX1 RYR1 RYR2 S100A1 S100A12 S100B SALL4 SAR1B SCN10A SCN5A SCN9A SELE SELL SELP SENP2 SERPINC1 SERPIND1 SERPINE1 SGK3 SH3RF2 SHH SIRPA
SIRT1 SIVA1 SLC22A5 SLC27A6 SLC29A1 SLC29A2 SLC29A4 SLC2A1 SLC2A4 SLC5A1 SLC5A5 SLC6A2 SLC6A4 SLC8A1 SLC9A1 SMARCAL1 SMARCD3 SNAI2 SNCA SNTA1 SNX8 SOCS3 SOD1 SORBS2 SOX9
SP1 SPEG SPON2 SPP1 SRF SRFBP1 SRI ST2 STARD10 STAT3 STC1 STK11 STK3 STK4 STX1A SULT1A1 SUMO1 TBX1 TBX18 TBX20 TBX21 TBX5 TBX6 TCAP TCF7L2
TEAD4 TFAM TFAP2A TFB1M TFB2M TFPI TGFA TGFB1 TGFB2 TGFB3 TGFBR2 THBD THBS2 THPO THRB TICAM1 TIMP1 TIMP2 TLN1 TLN2 TLR2 TLR4 TNC TNF TNFAIP3
TNFRSF11B TNFRSF1B TNFRSF9 TNNC1 TNNI1 TNNI3 TNNI3K TNNT1 TNNT2 TOLLIP TOMM70 TP53 TP53BP1 TPM1 TRB TREM1 TRIM63 TRIP10 TRPC3 TRPC6 TRPM4 TSC1 TSC2 TTN TTR
TWIST1 TXN TYMP TYMS UBD UCN UCN3 UGDH UGT1A1 USF1 USP15 UTS2R UXT VCAM1 VCL VDR VEGFA VEGFB VGLL4 VIM VKORC1 VWF WNT11 WNT5A WT1
WWP2 XPA XPC XRCC2 XYLT1 YAP1 YWHAQ ZFHX3 ZFPM2 ZIC3
